regulation of bicellular tight junction assembly
Canis lupus familiaris, Gene Ontology annotations

Any process that modulates the frequency, rate or extent of tight junction assembly.

Identifier: GO:2000810
Synonyms: regulation of tight junction formation
Parent terms: is a regulation of cell junction assembly
Regulates: regulates bicellular tight junction assembly
Child terms with annotated genes: negative regulation of bicellular tight junction assembly (2); positive regulation of bicellular tight junction assembly (6)
Aspect: biological process
Evidence codes: IEA electronic annotation

Genes annotated directly: involved in, IEA (4):
- SNAI2 (snail family transcriptional repressor 2)
- SNAI1 (snail family transcriptional repressor 1)
- PRKACA (protein kinase cAMP-activated catalytic subunit alpha)
- PRKCH (protein kinase C eta)

Further genes annotated to more specific terms (8):
CLDN5, DSG3, EPHA2, GDF2, IKBKB, NPHP4, RAC1, TNF
